Set: Heart-fibroblast Of Cardiac Tissue
Species: Homo sapiens
Database: Enrichr library Tabula Sapiens
Set type: marker genes of a cell type
Resource: https://tabula-sapiens-portal.ds.czbiohub.org/

Genes (100):
ADH1B, APOD, APOE, B2M, C11orf96, C1R, CCN2, CEBPD, CFH, CRLF1, CST3, DCN, EEF1A1, EIF1, FAU, FBLN1, FN1, FTH1, FTL, GADD45B, GPX3, GSN, IFITM3, IGFBP6, IGFBP7,
ITM2B, LUM, MGP, MGST1, MT-ATP6, MT-CO1, MT-CO2, MT-CO3, MT-CYB, MT-ND1, MT-ND2, MT-ND3, MT-ND4, MT-ND4L, MT-ND5, PLA2G2A, PRELP, PTMA, RPL11, RPL12, RPL14, RPL18, RPL18A, RPL19, RPL21,
RPL26, RPL28, RPL29, RPL3, RPL30, RPL32, RPL34, RPL35, RPL35A, RPL36, RPL37, RPL37A, RPL39, RPL41, RPL6, RPL7A, RPL8, RPL9, RPLP1, RPLP2, RPS13, RPS14, RPS15, RPS15A, RPS18,
RPS19, RPS21, RPS23, RPS24, RPS27, RPS27A, RPS28, RPS29, RPS3, RPS3A, RPS4X, RPS6, RPS8, RPS9, S100A6, SERF2, SERPINF1, SERPING1, SPARCL1, TIMP1, TIMP3, TMSB4X, TPT1, TXNIP, VIM
